# MP:0011228 abnormal vitamin D level

Organism: Mus musculus
Source: Enrichr library MGI Mammalian Phenotype 2017
Set type: genes associated with a phenotype

Genes (13):
Galnt3, Slc34a2, Slc34a3, Cyp27a1, Kl, Gc, Phex, Fgf23, Cyp24a1, Trpv5, Slc34a1, Cyp2r1, Cldn16
